# MMAB

Organism: Homo sapiens
Source: miEAA, miRTarBase mature

microRNAs (102):
- hsa-miR-1234-3p
- hsa-miR-125a-3p
- hsa-miR-125b-5p
- hsa-miR-1273h-5p
- hsa-miR-129-5p
- hsa-miR-1468-5p
- hsa-miR-149-3p
- hsa-miR-150-5p
- hsa-miR-186-3p
- hsa-miR-1911-3p
- hsa-miR-192-5p
- hsa-miR-19a-5p
- hsa-miR-19b-1-5p
- hsa-miR-19b-2-5p
- hsa-miR-2052
- hsa-miR-2113
- hsa-miR-216b-3p
- hsa-miR-30a-3p
- hsa-miR-30b-3p
- hsa-miR-30d-3p
- hsa-miR-30e-3p
- hsa-miR-3127-3p
- hsa-miR-3130-3p
- hsa-miR-320e
- hsa-miR-335-5p
- hsa-miR-342-3p
- hsa-miR-3655
- hsa-miR-3663-5p
- hsa-miR-3680-3p
- hsa-miR-3689a-3p
- hsa-miR-3689b-3p
- hsa-miR-3689c
- hsa-miR-371a-5p
- hsa-miR-371b-5p
- hsa-miR-372-5p
- hsa-miR-373-5p
- hsa-miR-374b-3p
- hsa-miR-377-3p
- hsa-miR-378a-5p
- hsa-miR-3909
- hsa-miR-3934-5p
- hsa-miR-4297
- hsa-miR-4433a-3p
- hsa-miR-4485-5p
- hsa-miR-450b-5p
- hsa-miR-4524a-5p
- hsa-miR-4524b-5p
- hsa-miR-4716-5p
- hsa-miR-4721
- hsa-miR-4728-5p
- hsa-miR-4762-5p
- hsa-miR-4763-5p
- hsa-miR-5001-3p
- hsa-miR-5010-3p
- hsa-miR-507
- hsa-miR-5088-5p
- hsa-miR-520d-5p
- hsa-miR-524-5p
- hsa-miR-557
- hsa-miR-5581-5p
- hsa-miR-5680
- hsa-miR-603
- hsa-miR-6131
- hsa-miR-616-5p
- hsa-miR-6507-3p
- hsa-miR-6512-3p
- hsa-miR-665
- hsa-miR-6720-5p
- hsa-miR-6736-3p
- hsa-miR-6747-3p
- hsa-miR-6756-3p
- hsa-miR-6778-3p
- hsa-miR-6779-5p
- hsa-miR-6780a-5p
- hsa-miR-6785-5p
- hsa-miR-6790-3p
- hsa-miR-6799-5p
- hsa-miR-6808-3p
- hsa-miR-6817-3p
- hsa-miR-6821-3p
- hsa-miR-6823-5p
- hsa-miR-6826-3p
- hsa-miR-6831-3p
- hsa-miR-6843-3p
- hsa-miR-6848-3p
- hsa-miR-6849-3p
- hsa-miR-6852-3p
- hsa-miR-6873-3p
- hsa-miR-6880-3p
- hsa-miR-6883-5p
- hsa-miR-6884-3p
- hsa-miR-6894-3p
- hsa-miR-7106-5p
- hsa-miR-7107-5p
- hsa-miR-7110-3p
- hsa-miR-7153-3p
- hsa-miR-718
- hsa-miR-758-3p
- hsa-miR-764
- hsa-miR-766-3p
- hsa-miR-7854-3p
- hsa-miR-8485
